AP1S3
Homo sapiens, miEAA, miRTarBase mature

microRNAs (56):
- hsa-miR-665
- hsa-miR-6727-3p
- hsa-miR-6851-5p
- hsa-miR-7847-3p
- hsa-miR-544b
- hsa-miR-183-5p
- hsa-miR-6791-3p
- hsa-miR-660-3p
- hsa-miR-7160-5p
- hsa-miR-4722-3p
- hsa-miR-26a-5p
- hsa-miR-6808-5p
- hsa-miR-558
- hsa-miR-4705
- hsa-miR-4487
- hsa-miR-377-5p
- hsa-miR-5707
- hsa-miR-4768-3p
- hsa-miR-4478
- hsa-miR-6500-3p
- hsa-miR-26b-5p
- hsa-miR-6884-5p
- hsa-miR-4722-5p
- hsa-miR-6880-5p
- hsa-miR-6747-3p
- hsa-miR-485-5p
- hsa-miR-6086
- hsa-miR-1-3p
- hsa-miR-3929
- hsa-miR-3160-3p
- hsa-miR-455-3p
- hsa-miR-4257
- hsa-miR-1200
- hsa-miR-6499-3p
- hsa-miR-6134
- hsa-miR-1827
- hsa-miR-4649-3p
- hsa-miR-6516-5p
- hsa-miR-1912-3p
- hsa-miR-6829-3p
- hsa-miR-4324
- hsa-miR-6746-5p
- hsa-miR-498-5p
- hsa-miR-34b-3p
- hsa-miR-6893-5p
- hsa-miR-3614-5p
- hsa-miR-6840-3p
- hsa-miR-1976
- hsa-miR-101-3p
- hsa-miR-6771-5p
- hsa-miR-1282
- hsa-miR-1295b-5p
- hsa-miR-6869-5p
- hsa-miR-4279
- hsa-miR-3689d
- hsa-miR-940
